regulation of ryanodine-sensitive calcium-release channel activity (GO:0060314)
Rattus norvegicus, miEAA, GO Annotations indirect mature

microRNAs (3):
rno-let-7a-5p, rno-miR-1-3p, rno-miR-181d-3p
